# Gluconeogenesis (GLUCO)

Organism: Drosophila melanogaster
Source: FlyBase metabolic pathways

Members (15):
Dic1, G6P, Mdh2, Gapdh2, Tpi, PCB, Pepck1, MFS16, Gapdh1, Ald1, Eno, Mdh1, Pglym78, Pgi, fbp

Identifier: FBgg0002047
Parent terms: subgroup of Carbohydrate metabolism (CARMET)
